microRNA set: negative regulation of transcription by competitive promoter binding (GO:0010944)
Species: Rattus norvegicus
Database: miEAA, GO Annotations indirect mature

microRNAs (2):
- rno-miR-181a-5p
- rno-miR-21-5p
